Neoplasm Micrometastasis
Rattus norvegicus, Rat Genome Database disease ontology annotations

Newly arising secondary tumors so small they are difficult to detect by physical examination or routine imaging techniques.

Identifier: DOID:9008726
Synonyms: Micrometastases; Micrometastasis; Neoplasm Micrometastase; Neoplasm Micrometastases
Parent terms: is a Neoplasm Metastasis
Evidence codes: ISO sequence orthology

Genes annotated directly (1):
- Cycs (cytochrome c, somatic): ISO PMID:25578497
